Organism: Xenopus tropicalis
Source: Alliance of Genome Resources disease annotations
Evidence codes: IEA electronic annotation

Associated genes (1):
- ar (androgen receptor): implicated via orthology, IEA based on AR (Hsa)

Disease: androgenic alopecia
An alopecia that is characterized by M-shaped hair line recession and thinning of hair at the crown of the head in males.
Identifier: DOID:0050801
Synonyms: alopecia androgenetica, male pattern baldness; androgenetic alopecia
Parent terms: is a alopecia
